GATA1 (GATA binding protein 1) (part 5 of 5)
Homo sapiens, TFLink, small- and large-scale evidence

Targets, continued:
RNF157, KIF21B, CPSF2, CAPN9, FKBP11, ZMAT2, LYPD6B, C17orf58, CLSPN, LHFPL7, TSGA10IP, TEAD2, TRIM46, ABL2, TMEM171, FOXI1, XPO1, NYAP1, C13orf42, OCIAD1, SUCO, PCDHB3, KAT2B, PSMB7, MSX2,
CSNK2B, MTFP1, RFX6, CCDC39, ATP5MG, PPM1G, PPP1R26, CYP1B1, ZNF280D, C6orf89, NDUFA10, ZC3H7B, TEAD4, PDGFRA, ZNF441, EML3, RUNDC3A, SLC16A10, SLC17A8, UBE2T, DDX1, ESF1, RCCD1, FGD2, NBPF15,
PRDM8, PGLYRP2, ZFC3H1, DAPK2, ILRUN, INPP4B, NPSR1, UBA7, GLRA3, AQP2, GCSH, APOBEC3D, CDK2AP2, UQCRB, TOMM6, MMEL1, PTGS1, MYNN, NOSIP, CALR3, TRBV18, ADO, ST18, USP16, NISCH,
CREB3, AP3M2, PUS10, NHERF1, GPR34, SLIRP-OT1, IGFN1, ABCG4, NAP1L4, USP51, CDK5RAP3, QRFP, SLC17A6, PPCDC, RNFT1, ZNF382, CSF2, CDC42EP2, OAS3, AMER2, DLAT, RHOF, ZNF83, TRPC1, CERS2,
TOLLIP, ITGA3, RCN3, YES1, USP46, TMEM187, CRIPTO, HEBP2, AK7, LSR, MID1, TBCEL, P4HA2, OTUD4, RUNX3, RASA2, PAOX, KCNQ1, EIF5A2, DSCC1, DBI, GYPE, IYD, FNBP4, SPHK1,
ATF7, DSEL, PDZD7, GATD3, SPIN4, EIF2AK1, SLC25A19, ATP6V0D2, PLXDC1, ACTR3B, SPATA6, AHSA1, CDC26, EN2, DNAJB8, DCAF15, LRTM2, GPD1L, WNK2, ARHGAP23, TFEB, ASTE1, ZNF714, PFKP, NCAPD2,
GRB10, TMEM86A, CHKA, DEGS1, TRIM2, ZNF432, CCDC141, TEX15, MAPK9, COG4, CHAMP1, CNPY1, RBX1, SCGB1A1, RNF166, DIP2B, NEIL1, HNRNPL, SLC19A2, ZRANB2, ZNF558, BCL7C, CFAP298, MRPS2, RYBP,
CRYGS, BCAR1, MYSM1, UFSP1, AQP9, RNF19B, DNLZ, BSN, POLR2C, PRDM11, CAV1, DCUN1D3, ATP11B, PGM2, RPL7A, HDAC1, AACS, ST3GAL5, ACTR6, ALX4, PPM1A, PLXNC1, TBC1D20, EHF, LIN7C,
ZBTB25, SPOP, MYCBPAP, RHOB, IQCC, DHX36, CEP83, EEF2KMT, BTLA, HOXB5, TESPA1, FYRD1, KDM1B, OAZ2, PIGN, HERC1, PPBP, EREG, CRYBG2, CLDN25, TLX2, FAIM2, THUMPD2, MLC1, NAPG,
LRRK1, TRMT61B, YWHAH, ST8SIA6, SCARF2, BORCS5, MATK, C19orf53, PDHA1, STAT6, GPLD1, INSM1, CFAP210, SPEF2, SORCS1, HOMEZ, RNASE1, TUFT1, IKBKB, SERTAD2, FBXO47, CWC27, OTUB2, PSMA3, SNAI3,
SELENON, TUBB6, FADS3, MYBL1, ZNF691, LCA5, ITPA, COX18, SNRNP70, FAM8A1, MRPL44, ELP6, POLR3H, SACK1A, TUBGCP2, MAPRE1, EGFLAM, UBA5, TAP2, IGHMBP2, ARID2, AP2B1, EXOC6B, FAM168B, TEX10,
GNG5, PPARD, EGLN1, MRPL18, FGF2, SFT2D2, SIRPD, EIF4H, NSFL1C, ATRAID, PCOLCE2, TMX1, SLC9A7, SLC35B1, GOT1L1, IL10RA, NHLRC1, DNAJC14, IGSF10, EFCAB10, SLC16A6, PRICKLE1, TMEM217, RBM7, ZNF17,
MEX3D, KIAA0930, GBX2, PANK4, PPFIBP1, LY6G5C, STAT5A, DENND2A, TMEM238L, IGHD, LAMP1, FBXO8, TMEM237, SNX5, TAF1B, STAP2, BAMBI, IFIT1, ABCB8, IKZF5, TMEM132C, DGLUCY, XIAP, DLX3, TSNAX,
PWWP3A, CANT1, TEX264, RPS26, ADGRE2, FRMD4A, YLPM1, TADA2B, ATG101, SLC25A25, WTAP, KCNG4, POLR2F, MFSD8, HSF2BP, RGSL1, PUSL1, SLC71A2, RRP15, COMMD1, ATP2A3, PLAGL2, HSBP1, RAB33A, SPATA16,
ZDHHC13, INTS12, ITPK1, ZKSCAN3, TIMP4, DENND4B, PEPD, BPTF, MTPAP, PRDX4, YTHDC2, DOP1B, PPL, IL15, MCC, MAPK12, KIF16B, PELO, PRAG1, ZNF577, UNC5D, RIMS3, PTRHD1, LRRC37A3, HACD1,
PPP1R27, NCOA5, PRY, CHCHD2, PAG1, CEP44, ZBTB17, DCAF6, NXPE3, SIKE1, KCNK15, GLIPR1L1, TANC1, TRAV10, OR1J4, OTUD7B, DTNB, CACTIN, PACS1, ZNF276, AK5, STARD5, LTBP2, CEACAM1, ZNF507,
VTI1B, RBPMS, ZNF461, GINS1, RPL36AL, HPCAL1, DCDC2B, TSKU, ITGB7, PRSS2, EEF1AKMT3, EXOC2, PORCN, GNGT2, IDH1, FARSB, GPR143, SPACA6, CACNG1, CD300LF, PDIK1L, KHDC4, ERG28, CTSL, TACO1,
ZGRF1, EPHA10, PGAP1, TSPAN14, HIF1AN, TRMT2A, MRNIP, GZF1, HSPB9, ACER3, TNFSF12, DDB2, CRYAA, CPSF4, NCOA3, ZC3H14, COL14A1, GPM6B, ZNF436, FOXK2, VAMP2, AGGF1, SLC9A9, B3GALNT2, RAB43,
BUB1, CAPN15, NOL10, BLOC1S4, TMEM44, MICAL2, POLR3E, PGM3, RELL2, HDLBP, MRPS23, TBC1D7, CFAP96, WASHC3, ZNF774, CCDC107, CDC14A, SLC30A8, TEX38, PDK1, CWF19L2, SEPHS1, KRTAP2-4, CUL4A, NUDT6,
SRSF11, COXFA4L3, PHF5A, NRDE2, EIF2AK2, HIPK2, TYMS, STX16-NPEPL1, SLC31A2, MRPS18B, ACTR10, EDNRB, OMA1, EIF3K, KNTC1, LDLRAD1, HEXIM1, THAP2, EPN2, BRAP, CNN2, DCAF10, GJC2, FOLH1, SC5D,
TMEM33, CDCA7L, LRR1, COX6B1, TRMT10A, ARL13B, SLU7, MEI1, PARD3, INSM2, PKMYT1, NSMCE3, TMEM255B, KIAA1755, NVL, TBX1, TRAJ40, ZDHHC5, AKIRIN2, JADE1, ZBTB47, ALMS1, KCNMB4, LSM3, KLHL26,
CARMIL3, OR51M1, H2AC4, ZIC2, GPALPP1, LOC102724560, TSLIG3B, TTC4, ZNF619, RSF1, FCAR, ABCA1, GAPT, JUND, APOBEC3C, UBE2L3, PHGDH, TMC2, ZNRF3, CD70, COMMD9, CNOT10, DCANP1, FNDC5, SNCAIP,
BAD, UXT, ATPAF1, CASP7, NFIC, CHD1, SPN, TOP3A, ACD, RFT1, ARMC7, CHRNE, SNTG2, MED24, RAVER1, ABCC11, FSIP1, ZNF408, AADAT, SLC7A2, AKAP6, ABT1, CIBAR1, RABL6, GMFG,
PDE4A, HOXC10, CDK2, COX4I2, CNNM2, PPA1, HMGXB3, TBCD, PDHX, GDPGP1, SAMHD1, ACP3, MNAT1, AGO4, MGAT4A, EIF3G, RSPO4, CDRT15, RUFY2, STOML2, TRDMT1, GSX1, ANKRD18B, ANKIB1, SLC15A5,
TESMIN, CNOT7, ODF2L, F8A1, CD6, CENPK, CDCA7, LYPD5, EPB41L4A, SAXO2, MAPK7, MGAT4B, SELPLG, DNAJC28, TMEM41A, SCAMP4, CCDC82, SPATA20, FXR1, OR52I1, HPS6, GDF15, HYOU1, COMMD3-BMI1, CADM1,
TSPAN7, PTTG1IP, ASB12, TTC38, KLHDC8A, ERLIN1, STX17, PRR9, TCEAL8, WBP11, PROX2, NIPA2, RRAGA, NGLY1, LNX1, RNF227, RPS6KL1, ACVRL1, EGR4, MAN2A1, ARL5B, TRIM36, RPTOR, MAPK1IP1L, ST8SIA2,
TNIP1, SRSF1, C11orf91, RTN3, GEMIN2, DAZAP1, MARCHF5, RNASE4, IRF9, RBM26, GYPA, APOBEC3G, BPIFB4, LETMD1, MAF1, SAMTOR, ARPC5L, SLC75A1, CD58, CEP57L1, TMEM140, OR8B8, FUT5, PARD6A, JMJD7,
GRK6, HBD, ART3, MAP1S, VPS36, SNX25, PCM1, TBX3, RBBP8, SLC38A7, KLF6, SLC35A3, MICOS13, SRCIN1, CADM4, AGPAT5, MBD1, PCED1A, UBA3, MT1A, PRPF40A, SNX31, MCAT, C1QTNF1, KRTAP19-4,
OR6C75, ZPR1, ZFR2, IQCE, MAP2K5, DPYSL5, NUP58, MRPS9, RSRC1, RNF32, ESR2, TAF5L, LRRC56, WDR20, UBXN2B, OR4K5, SPRED3, SLC2A5, LY6E, SLC39A3, TAOK3, OR6A2, GRHPR, THEMIS2, DENND11,
AP3S2, PIP5K1B, PRKRA, CDA, NANOGNB, CD226, DHRS11, TBL1XR1, PLA2G4E, GLYATL2, LACC1, MLANA, CD200R1L, PPM1M, BST2, RNF34, UBE2M, LYPLAL1, AGR2, POLR2L, MMP28, ASPG, SNRNP40, RCN2, RNASEK-C17orf49,
ASIC4, PADI2, BRD4, MMP21, MRPL46, CLNS1A, SLURP2, TSEN34, KCNQ5, IFT122, H2AC25, NLE1, BRIX1, TPT1, RAI2, GP9, PHF11, GNPDA2, DDA1, IDNK, KLRC4-KLRK1, PSMD6, RNF175, ZNF467, CASK,
METTL1, UQCRC2, ZNF596, SLC4A5, SMPD2, MTX1, C17orf113, MGME1, NBEAL2, TXLNA, KIAA1671, EGFL6, JAKMIP2, TMEM179B, FLYWCH1, EWSR1, SERPINI1, ENPP2, MC3R, MYL3, NPHP1, WHRN, RBM20, CEL, RAD23B,
TLCD3B, SETD1A, CCNQ, OR10J3, MARF1, PAK4, NKAPL, ESRP2, E2F2, ACP5, ALG14, C17orf100, TSNAXIP1, MYO18A, GK, PPIP5K2, KIFBP, TSTD2, WSB1, GLI4, SYK, FKRP, GLCE, CHN2, MISO1,
LHFPL1, ASPDH, CCDC77, PPP1R9A, NBL1, MERTK, GNA15, IFITM1, HAUS6, UGT2A3, RILPL1, NDUFB7, ZNF665, MAMDC4, RPL12, CITED4, GDF5-AS1, FBXW11, STAG3, LHFPL2, CEBPG, ADGRG1, HP1BP3, ORC1, GIT2,
HSPE1-MOB4, PSME2, IFNGR1, SDK2, MAPKAPK2, EIF3I, RABEPK, COA6, ABHD1, BCL10, NR2F1, LRIG3, RIN1, SELENOT, TSC2, PTPN6, FHIP2B, BCL2L2, SLC37A1, USP30, ZNF586, TRIO, NDUFS3, INPPL1, KPNA3,
PARD6B, SCML4, PRPH, TRAF2, PAK2, RRAS, PCGF6, BACE1, RASL11B, NR0B2, GRINA, LARGE1, MRPL1, HNRNPD, CEACAM5, FAM187B, RXRB, PNPLA4, CACNA2D2, USP35, LIN7B, ZNF668, ZBTB21, HINFP, TGS1,
MAPKBP1, PRRC2A, BRWD3, ISX, OCRL, RPS27A, AMBRA1, ZNF57, UTS2B, ALG8, TIGD2, PHF10, PCDH20, KIAA0408, SPTLC2, DAD1, VPS13C, OGFOD1, PANX1, MAPDA, C19orf73, POGK, WDR18, NEXN, VAMP5,
MSN, RAB3GAP2, CGA, RRAD, YPEL5, KMO, PDE6B, SRSF3, DNASE1, SERINC4, EXOSC3, GSTM2, TMEM126B, HMCN2, TDRD3, TPRA1, MAFG, DIS3L, PRPSAP1, SFTPB, WDR88, GPR146, ENTPD6, SIGIRR, INTS9,
PYGL, KCTD9, CUL2, PPFIA1, BEND7, ZNF230, ISY1, SRP19, TNNI3, RNASE7, GFAP, PITX1, TMOD3, SCN1B, LHX4, SRRT, HMBOX1, VGLL4, UNKL, MAP3K14, MED31, TFDP1, HRH1, ZNF519, FBXW2,
GTF3C3, PHF12, CCDC134, PTGFRN, INO80D, UNC5C, MRPS15, SOX7, SLC31A1, RAD51AP2, KCNK4, SEC16B, TNPO2, XRCC5, CYP2W1, WNT3, YME1L1, DLG3, SRA1, DCTN2, ZNF521, RAB27A, CLEC2B, SYTL2, TADA3,
GPSM1, SMG6, HDAC10, PRORP, AVPR1A, SNTB2, RPSA, AGRP, TGM4, EPG5, PIDD1, ZNF416, NOP16, TMEM131, RMDN1, SASH3, MRGPRX2, GOLGA3, ERO1A, DIAPH3, IQGAP3, KCTD2, TRIM22, ZDHHC6, TFG,
ODAD4, POM121, NDUFA3, KLHL6, SNX30, CC2D1A, ZC3H13, ZZEF1, TMEM82, PAXBP1, SP1, CYB5D1, SNRPD3, ZNF263, ECPAS, CWC25, HSDL1, ALG12, CD300C, RGS3, GTF2E1, RFPL4B, LEPROTL1, RBM41, INTS10,
CCL17, DDX18, MTERF2, TGDS, ZNF474, CCND3, FAM219B, TRIM17, EIF4G2, GRP, APOL1, SPDYA, PROS1, FGF16, RSL24D1, KPTN, NPM1, XYLB, MSRB2, NET1, MTURN, PTPRM, TSGA10, LRRC8B, BLVRB,
GNPNAT1, TGM3, RAMP1, IFNK, RSPH1, STK40, VWCE, PRPF40B, OTUD3, TTC21B, ABI2, ANKRD49, TOMM70, PIBF1, KBTBD6, NFKBIA, ZNF483, OR51S1, NEK8, TNNT2, ECH1, AMZ2, DOK2, PECR, FBXW4,
DACH1, MOV10L1, RPL41, WHR1, FER, ZSWIM5, VWDE, CLIP2, ISG20, SARNP, STRIP1, WDR44, CCDC140, SLC22A23, UBL7, KCNMB2, NXPH4, STRN4, PAAT, EXO1, RBMS1, RFX2, POLR2J3, LIN54, RALGPS2,
PFKFB4, PRG2, USP10, MCM2, CCDC25, RUSC1, GLS, BBC3, TEN1, TEX30, CEP20, DPEP2, METTL18, CENPO, PCDHGA1, TAPBP, ACAD9, SPATC1L, TNS1, LGALS1, SLFNL1, ENTREP3, TRNP1, TEDC1, CYP4F2,
CHI3L2, RUNX1T1, TRIP4, NT5C2, COQ5, BMAL2, C1orf167, EXOSC7, RUFY4, THBS3, NDUFB2, GNL1, ZNF569, MTMR12, AKAP8L, CCDC184, AXL, TMCO4, DLD, BTAF1, CCNB2, IL18R1, ADORA2B, WDR83OS, C2orf15,
RAB15, ANXA5, LZTR1, DNAI7, TK2, SLC25A22, COL26A1, IL1B, JAG2, KCTD1, NUP210L, PPP1R1B, PCDHA2, NICOL1, SEMA5A, XK, CPOX, F2, C17orf78, RPS6KA2, KCNC3, TACR1, NHEJ1, ENGASE, PCDHB8,
LMNA, ATOH1, TMEM147, C5orf15, ADM, GFPT2, UNC13A, GRID1, VGLL1, ACOX1, CNTRL, CRACR2A, LRCH3, PMF1, HIBCH, ARHGAP9, HOXB4, APLP2, ARL2, EXTL3, LSS, TPM1, LAPTM4A, CPNE8, TAF10,
CEP78, SLC7A6OS, IL16, KMT2B, ZNF48, PIGY, RAC2, ZNFX1, MED14, STRA6, ENDOD1, ATXN7L3B, FEM1C, TBC1D1, RPAIN, DAPP1, CLPSL1, DPM3, ZNF737, CMKLR1, GSPT1, STAU2, NOC3L, ANK1, ATP2B2,
WWTR1, HOXA1, RANBP1, GGT1, MGST3, WWC3, PDCD4, HPS4, PPP2R2D, POT1, EOLA2, TMEM165, FGFRL1, IGSF9, TRIM15, ASB13, ADAMTSL5, TULP1, MAP4K5, TIGAR, DUSP6, PURA, STYXL1, PFN4, FAM174A,
UMAD1, ASPRV1, CBX4, CHAC1, POU4F1, MYADM, TMEM130, ANKRD34B, SUV39H2, GRN, MN1, IFT38, PPP2R5E, LRCOL1, STAM2, LRIF1, ZNF614, CTU2, ANTXR2, GALNT4, IL7, HSF5, AGK, TMTC2, WDR48,
PROM1, EXD1, ETV2, TMEM50B, ASIC1, FHIT, GNAS, KIF13B, PTPRZ1, CCDC102B, EPHB3, SLC6A9, CTU1, PLCG1, CD81, KDM5B, CLASRP, SCAMP3, HMCN1, STPG4, RING1, SLC9B2, CPSF1, RRM1, TMEM158,
FBRS, ZNF792, BRD3, NCKAP1, HBB, DLC1, CACUL1, ITGAM, COL16A1, VARS1, LAMB4, DDRGK1, CDKL2, PTPRG, SNX11, SLC46A1, TGFA, PIP4K2A, PARP9, CHD2, GATM, ZSCAN26, CATSPERG, GPX4, MRC2,
C21orf58, CPNE5, PDCD7, SEC23IP, KLHL9, TM9SF1, DHX38, GOLPH3, TTLL5, TMEM220, ZNF3, F11, VCPIP1, KEAP1, AKR1C2, SLC25A29, DOK4, TNFRSF8, GPATCH11, NR1D2, GLMN, HEY1, RPP30, MBNL3, NFKBID,
RSPH4A, TAF4B, ASPHD1, GXYLT2, MRFAP1, SLAMF8, DEFB133, AMIGO1, IQUB, DHX32, DDX4, VPS25, ZNF565, PLPP4, STX6, UBA6, GSC, ZNF253, EIF4E1B, ICE2, KCNB1, TXNRD2, PLAT, SSH2, TNP1,
SLC9B1, PJA2, TNKS, PMFBP1, CYREN, CHAF1A, DCAF4, QSOX1, COLEC10, LGALS8, MRPL40, SLC3A2, DFFA, OCC1, FMC1, CGREF1, XPO7, ITGB1, METAP2, ZNF570, PNLIPRP3, KIAA0319, SNX15, CAV2, CCDC97,
STPG1, MTF1, FPGT, ALDH7A1, PAWR, TNFSF13B, PTPN12, RCAN3, NKRF, SLC6A13, NKIRAS1, SNX1, TFB1M, ZNF821, GPR21, TRAFD1, RER1, NCAPG2, HEPH, VPS53, CALB1, ZNF77, ALG3, LRIT2, PSME3IP1,
RPL15, PEX16, TOGARAM1, BAZ2A, CASP10, TMED1, RXRG, CFAP68, ZNF394, POC1B-GALNT4, GPR35, TIPIN, ZFHX2, MARCKS, TM2D2, UTP25, CEP63, GPR156, CRIPT, LRRC55, PCDHGA9, ZNF518A, RALGPS1, FBXW7, DGCR2,
EMC1, OR6K6, ZNF595, EPHA3, OSER1, CPEB1, SLC7A7, CASP6, U2AF1L4, PTPN13, SPOPL, XPNPEP3, TM9SF3, RPA2, TPST2, HSPA9, SEC22C, CAB39, PGA5, SEC14L2, FAM204A, WDCP, CPB2, ZNF700, ATG3,
UQCR10, LTB4R2, VARS2, ARID4A, OIT3, CFAP251, P2RY6, IFT88, LILRA1, OST4, SERINC3, CLCN6, TTC8, GRIN2C, RPL11, SHLD3, ETFB, CNR2, MAP1B, RETSAT, HOMER3, STN1, APEX2, SHC3, CFAP57,
VKORC1L1, FZR1, PIGH, B4GALT5, SFXN1, RNF112, YAE1, TIMM17A, DHDH, CCDC74B, FGF19, MTCL1, GPATCH3, SLC35F6, IMPACT, KIF18A, EPHA8, YARS2, ENTPD5, KLC1, SLC2A4RG, IRAK4, PRR16, HS1BP3, FBXO25,
MASTL, OR2F1, IDI1, PABIR3, RPF2, OXSR1, NEK11, EAPP, PMM2, NUDT9, PKNOX1, ZNF740, DDX28, POLR3D, XPC, ATRX, SNX27, SSH1, C1orf52, TTC9, ZNF709, CFAP95, ZNF460, IQANK1, ZFAT,
POGZ, DDR2, TSTD3P, DPYSL2, PPP2R1A, ZNF879, MXD4, CACNG2, TRIM68, RFLNA, EIF2B5, PRR15, GRK2, INSRR, RPP14, RASSF7, GTF2H5, OSGIN2, TWSG1, CDCA5, CFAP161, LDHD, CEP55, LARP7, RBM11,
TLK2, BMP8B, PLK4, TACR2, RPS5, DNAAF2, VWA7, ALOXE3, PHIP, ADGRB3, AGFG1, SLC35F2, GRK7, SLC10A1, ROCK1, SLBP, SLC30A5, CALR, MAP3K1, CWH43, PAX9, KLHL35, CCAR2, BCL7B, DDX17,
CRACD, PHF21B, RNF26, PTER, FXR2, ABHD4, CHCHD6, SNAP47, MSX1, PTK2, SNX10, PIK3R6, BAG3, SCN9A, NIPAL2, RTF2, ANKMY1, HTATIP2, KAZALD1, ARL6, SLC38A10, NRG4, SRFBP1, RSRC2, TNFRSF1B,
PLAU, LAMTOR5, MNS1, PRNP, MYLIP, CLMN, ALOX5AP, C6orf163, FKBP5, DCPH1, COL11A2, TMEM138, IGKV1-27, MARK1, ACSBG2, PTAR1, VPS39, GDF5, ESPN, BABAM1, SYPL2, NDUFA13, IL40, ZNF516, EEF1B2,
PARP3, SH3BGRL3, LCA5L, OR2V2, AQP7, MOB1A, ELOVL7, ZC3H15, ACSL5, TPSAB1, PLPP7, BLTP3A, PEMT, MEF2B, PKM, CDCA4, TCN2, STK39, C1orf162, TRIM25, CROT, CXorf38, LY6G6F, ZNF598, MFF,
BBS7, DUS3L, CA14, LZTS3, CCDC69, BMP2, SMCO4, HERC6, NBPF11, CLEC4G, NAA25, PGAP3, MAGI2, SPATA46, INO80B, FAM3A, SLC39A2, CLK3, ZNF217, LCN8, SLC35B2, RILP, GMDS, IRF2, MTMR11,
ARMC8, SLC38A3, STEEP1, GET4, ZC3H12C, IFFO2, ASH2L, ALOX12B, ZNF8, ZNF485, HYCC1, TTI2, ADCY4, ZNF219, ERGIC2, AKAP4, CARD14, GTF2A1, HYAL3, PARP16, PIANP, PHLPP2, CLMB, PADI4, SLC9A2,
ZKSCAN2, MPV17, BORCS7-ASMT, CNPY3, GGA3, DNAI1, MLST8, SLX9, EFHC2, MUC19, BMP15, ZNF212, RAB40C, ST6GALNAC6, RIBC2, H2BC5, PPM1L, TBX20, CIT, STARD7, TRHDE, ANKRD40, CDCP2, METRNL, RUBCN,
SIX1, STARD3NL, ARPC4, CES5A, ARMC1, LMBR1, AVPI1, WASF3, B3GNT3, TAC4, DEPP1, VASH1, FXYD4, CLIC2, DYNLT2B, SIX4, GRPR, ARPC1A, METTL8, ADSS1, CEP43, KIF23, ASB1, ANAPC11, KRTCAP2,
CORO7-PAM16, BHMT2, MED16, CSE1L, CLCA2, LEFTY2, DIABLO, SLC12A1, DDX52, ACVR2B, DNAJA1, KLK12, AMACR, CCDC32, IDH3B, CFAP36, ZC3HC1, ZNF45, MAGEH1, ZNF738, FOSB, TRIM72, NOP56, PRMT5, IGKV6D-41,
MGAT5B, REV3L, NEU4, NEUROG3, ERVFRD-1, DIDO1, MYRF, ZFP14, PSME1, BTG3, MCRS1, KLHL7, CALM3, TOP6BL, SNRPA, SELL, FASTKD2, PRKG2, CAPZA2, DENND5B, MARCHF8, DYNLL1, KCTD8, SPTA1, TIFA,
NKX3-1, CSF1, NEUROD4, KIF15, PNPLA8, SMAD1, CENATAC, SLC16A7, OR5B2, TIPRL, BATF2, ZNF512, CAPN7, ABCA7, PSMG3, PSMB5, NIN, FER1L6, COPS4, PARP10, PDGFA, ZNF615, PLCD1, RPS15A, B3GNT4,
KANSL2, ZNRF2, TBKBP1, P4HA1, STK26, PARP12, C1orf159, KSR2, UPRT, ORAI2, PNP, DHCR24, CRYM, GUCD1, GABBR2, FIG4, PRPSAP2, CDK7, CD8A, EIF3B, FHDC1, ABCD4, ALDH3A1, LMLN, NRCAM,
C3orf86P, GUK1, PHLDA1, IGBP1, RTL6, OAZ3, LIMD1, ADCK2, CRPPA, KCNAB2, TRIM47, GSDME, GLIS1, CATIP, CDKN1A, OPA3, KLHL28, PTH2R, UQCRC1, RAD51, SLC9D1, TAF5, NALCN, CHD4, SLC9A1,
CRYL1, MTFR2, CDCA3, RNF151, NONO, KLC4, ZBTB42, REXO1, NUP107, MCL1, S100A1, TBC1D10A, FBXL3, ATP5PF, COL18A1, SLC10A7, YKT6, BBS1, TIFAB, HDAC9, DVL3, MYO5C, NUBP1, TRAJ54, CDC42SE2,
KIF26A, MAG, MAT2A, MYH13, DDX56, EFCAB12, ARMH1, NOL6, HHIP, AK1, TSEN2, ABCC5, PCLO, GABRE, ZNF268, FLI1, ALDH3A2, FAM20C, KIF27, CNKSR2, PPP3CC, PRTG, TRPV4, LPXN, OR6J1,
TGFB1I1, PLIN2, AGPAT1, RWDD3, DENND6B, DNAJC9, PLD6, S100A6, IL1RN, SUV39H1, TMEM196, NAA15, EXOC4, CLPP, CSTF3, CHST7, LMAN1L, LDHB, IL6R, WT1, DPP8, PFKFB2, CCSAP, SNCA, SUPT7L,
CSTF2T, EGLN3, POLR2E, LRP1B, UBA2, DNAJB11, AXIN2, ZCCHC4, ZC3H11D, IKZF4, SLC38A5, MBTD1, LRIG1, SPATA17, RCC1L, PODN, DMAP1, ITGB2, APEX1, MGAT1, WIPF2, OR6X1, FAM187A, AK9, DUSP12,
FHIP2A, SPATA25, RLIM, HACL2, ATR, EFCAB14, L3MBTL1, ZNF594, CABP1, PWWP2A, TMEM128, KCNK5, ADAMTS14, SKA3, RPL3L, B4GALT3, TPH2, PRIM1, UBR4, VRK3, PSMD12, ZNF721, PLB1, ODF1, PCDH17,
UGGT2, ASB8, PBLD, STAG1, PGAM5, ASB5, AKR7L, DORIP1, CCDC8, HDGF, ARFGEF1, SPRED1, TEAD3, ARHGAP21, ZNRF1, ATP5F1C, NME9, XAB2, MOCS3, MNX1, NDUFB10, SPRED2, ARIH2, TADA1, LENG1,
CYBA, APOA1, HABP2, FBXW5, C1orf74, LRRC75B, WWP1, RPLP1, B3GAT1, TMEM259, VAMP8, HSD17B8, PHC3, CNOT3, CNGA1, SNRNP25, EDA, PDGFC, DCLRE1A, MCEMP1, ZNF511, INTS3, TLE2, LINC03043, WDR75,
CEP19, LTO1, RHOC, TMEM161A, KLHL4, ID3, TUBGCP6, THG1L, PEX11B, C2orf76, DSG2, DDIT4, OSBPL5, HEMK2, OR10J1, ACKR4, EXOSC5, CD300E, PPFIA2, KPNB1, THNSL2, CLVS1, LCE1D, SETX, MICAL3,
WDR62, GNL3, CCDC163, DBNDD1, CDCA8, DOCK11, SARS1, VPS11, PLK5, TBC1D10C, ILKAP, SCO1, NANOS1, GBE1, EDEM3, ZNF256, CLTB, ATG4B, FCRLA, RANBP3, CHTOP, KCNK10, NDUFV3, CCZ1, ABCD2,
ACR, GABPB2, TBC1D4, REEP4, PPOX, C18orf21, MEAF6, HEPHL1, ZNF609, TMEM215, MSI1, CCL24, CGB2, GALNT17, KLHL41, TRAPPC8, FBXO22, TRAV21, RPL17-C18orf32, DCAF11, TAS2R41, SPON2, PQBP1, EID3, NCBP1,
C1QL4, KHDRBS3, AGAP1, ZMAT5, ZFP41, THOC3, TANGO2, METTL6, NUMA1, TRA2B, BRD7, DET1, BPNT1, PDSS1, KCTD13, KRT37, CHCHD4, ZNF639, KLK7, CDC20B, LIPA, DHRS12, SERINC5, TTYH2, TRPC3,
TPSD1, ARAF, CASTOR1, PNPLA7, SMURF1, TCF15, FAABTP, SLC38A9, FLYWCH2, LTC4S, ATP6AP1, ATXN7L2, LTK, TRAPPC3L, ITIH4, ARL2-SNX15, TBPL1, GINM1, AK3, AGL, DHRS9, XPO5, PCBD1, MKS1, FIZ1,
TAF12, CDC20, LCLAT1, SNX2, DDX5, PYGB, ZSCAN5C, CCNG1, KLHL13, SAMD11, RAB18, FBXO5, PCDHA7, FCGR2A, NF2, EED, INTS13, USP21, SDHD, WDR38, NME3, TNFSF10, SLC39A5, TEX9, TLN1,
AHCTF1, STC1, DDX60, TAP1, DOP1A, ZBED6, DGKA, PTP4A3, CCT6A, FUS, AFTPH, CEMIP, PVRIG, CRHBP, SPX, DCBLD1, CYFIP1, SPCS3, NUMB, KCNH7, SOCS4, CFAP20DC, MAML3, C1orf174, AARSD1,
AAK1, QRICH1, PDS5A, DR1, SOST, VPS37D, NRP2, TAPT1, BRCA2, RIN3, ZBED4, CCAR1, SIRT4, BICDL1, CYP27C1, SPEM2, C1orf198, ASGR1, RAB4A, VMO1, MEX3A, HENMT1, IMP4, ALKBH5, IGKV1-9,
TXNDC9, KCTD20, GCNA, FKBP1C, ENOPH1, CCDC148, SLC38A11, CTNNBIP1, COQ2, SLC13A4, KCNH5, IGLV10-54, DNAJC24, VANGL1, TXN, OR2T1, ZBTB14, GREB1L, GIMAP8, EFR3A, TNFRSF10A, ENPP1, TMEM120A, DACT3, PPM1E,
SMAD4, NADK2, GPR160, PSMD1, PTPDC1, OXTR, PHF20, HEBP1, BMP8A, GTF3A, GPR183, NIPSNAP3B, PRPF38B, IL11, FAM199X, NIPSNAP1, NDUFAF4, SSX2IP, GCA, TMEM132E, TRIM63, RPS6KA3, MRPS17, GID8, GDPD1,
CTNNB1, AGPAT3, TNFRSF12A, ASXL1, CMTM6, OTUD7A, GIPC3, WNT10B, SLC17A2, ELOVL3, PEAR1, CSNK2A2, SVOP, ANXA2R, TRMT1, TBC1D24, VCF2, TXNDC5, SAT1, AHR, RASSF5, GDF3, ABHD17A, GLT8D1, FTSJ1,
LOC400499, MRFAP1L1, CCDC149, WDR45, HCAR1, ATP6V1E2, SHISA5, XKR6, SIPA1, FAM234A, CCT6B, ZNF624, ASIC3, LRRIQ3, ERH, CCND2, EYS, TREM1, FNIP1, FANCD2OS, CPQ, TRIR, DCP1B, DMAC2, QTRT1,
PIP5K1C, CIMIP4, ABLIM3, MYBL2, UBE2D4, NOX1, HYPK, UBE2Q2P16, SH2D1B, DYDC2, LGMN, RFC4, CBLN3, KATNAL2, PGBD1, SOS1, KIF3A, DDX60L, IL3, CHML, FAM222A, SLC26A5, SLK, WDR36, COPS6,
OXER1, PLA2G12A, PPIF, PTPN21, C3AR1, IL13, FRMD8, ENTREP1, STIM2, LRPAP1, KRTAP10-3, EFR3B, JUNB, NRG2, ANXA1, ZNF786, IQGAP1, C19orf18, AHRR, TMEM102, SLC22A5, CNTNAP1, ZNF626, KCNC4, THAP6,
SEC61G, CR1L, KIF21A, CMPK2, BDP1, UBE2A, C9, GMFB, SPIN2B, WIPI1, OSTM1, TOP1MT, ITIH1, ROBO3, ZNF195, RNF44, CDC34, MEGF10, TMEM247, ZNF286B, CTR9, BAHD1, PLAG1, MPPE1, RGR,
AGBL5, TMEM144, ELMOD3, PMAIP1, ZNF620, ZNF224, RBMS3, TMEM186, BAP18, MS4A3, ECE2, GNS, WDHD1, MAPKAP1, ANKLE2, TATDN2, PCDHGC4, GTF3C6, GLUL, GABRA3, BTNL9, AGAP2, TTLL11, SYS1, KIZ,
TAMM41, FUCA2, RGS18, GCAT, MAPK8IP2, DDX6, AFG2A, ANKRD13A, AIF1, HCCS, RGS13, NT5C1B, HACD2, ZFTRAF1, GLRX5, AP1S3, PIGU, RGCC, KLF2, SPATA6L, RIOX2, HCRT, HNRNPLL, TBC1D16, SYNJ2,
GPR19, MGST2, PHETA1, LRRC8C, APLP1, MORN1, RHBDD1, CRLF2, CSRP2, ISL1, SOX8, REL, CHPT1, GK5, C18orf54, ZBTB1, THRSP, SEMA6D, TSG101, SIRT1, PPM1J, CHD9, PEA15, FKSG49, RBP5,
CHCHD3, CIMAP1B, CDHR3, PDE9A, MFSD11, CARD9, BDNF, GATA5, ADCK1, MSANTD3, GPN3, ERC2, TRNAU1AP, PMEL, ITGB3, MAGEA1, CAPG, ADNP2, C3orf70, QNG1, MAGIX, GPRIN1, SNX6, SPHK2, ZNF862,
THSD7A, AQR, SCRN3, EEF1A2, CD37, ZNF496, MRGPRE, SV2A, ZSCAN25, EML5, AMER3, EGF, CITED1, KRT23, MAFF, RNF135, SCG3, MCOLN1, SELENBP1, PTGDR, CRYBA2, MX1, GPRIN2, TEP1, NUDT18,
TNKS2, FBXO3, DCTN1, RFK, ANP32B, TRIM4, ARMCX3, FERD3L, GP1BB, CAPZA3, SDC2, KDM5C, DERPC, SPMIP2, NFAT5, TRIP12, CPD, RNF113A, PCBP1, SPATS2, TMEM131L, PLIN3, CDC50A, ACTN1, MB21D2,
EEF1AKMT1, CMTM7, CENPV, SPTBN4, CHRNA6, MORC4, HPF1, C10orf67, BMS1, DVL1, ZNF581, TRIM7, IL31RA, COPS7A, S100A2, TMTC4, WDR41, SPCS1, ARRB2, SAP30BP, DHRS1, GFM1, ATF5, TRIML1, FXYD5,
TENM1, SUZ12, PAQR9, LDAF1, MED13L, PPIL4, ZNF22, CPXM1, MIPOL1, MAPK8, MRPS16, TBC1D9, CDC14B, NR4A3, LAPTM4B, LRRC34, FAM135A, CHD8, ZNHIT6, TRAJ61, PSMB6, LCMT2, CRISP3, PLAAT3, MYOF,
HIF1A, PRAF2, NPC2, SPMIP3, MKNK2, KANSL1L, CNTNAP5, APOBR, TWF1, RPS18, FBLN5, SLC41A2, TAS1R3, LYPD3, AKR1D1, DNAJC16, NCCRP1, IFT172, TSPO2, CFAP69, SIK2, PDZD9, PF4, MEF2A, CA4,
DYSF, SLC45A4, MED4, ZNF80, IGLL1, CHST13, ACTB, PCDHGA8, GMPPB, SLC38A2, DPM2, SFXN2, TENT5D, EMC9, EEFSEC, DDR1, WSCD2, DDX54, LRRN4, CA11, PNPLA1, SETMAR, TNFSF4, SLC9A6, LRRC7,
AIP, GOLGA7B, ABCC9, FIGNL1, SPG11, ZMYM6, TRUB1, ARRDC4, RFX7, TRABD, TP73, STXBP4, SLC15A1, GABARAP, GNG3, IRAK1BP1, GEMIN8, ROM1, HYI, UNK, SH2B1, GJA10, MEIOC, ATP6V1G3, KRT19,
PLEKHJ1, FBXO21, ADGRE5, IHH, HAUS4, ZBTB10, SIDT2, FBXL2, UROS, GREP1, CLOCK, IL1R1, ELK3, OTUB1, NKAP, ANKRD16, NDOR1, NCBP2L, SLC71A3P, IGFBP7, MCUB, THOP1, DERL3, MAST3, GATD1,
NTAN1, C16orf96, DPH3, SGTA, CSMD3, PATL1, STOM, ZBTB2, PITPNB, TOPORS, MFNG, RAB5IF, GALNT6, NAALAD2, SSTR2, ZNF419, TMEM269, ZNF366, ACOT13, MBTPS1, PTTG2, YPEL2, SLC48A1, SPAG9, ZCWPW1,
SLC7A1, CRISPLD2, OLR1, EIF2A, ENG, RUVBL1, DDX11, NDUFB6, PCTP, LIPE, CTDNEP1, ZNF704, N4BP1, CYLC2, TBL2, HSD17B1, USE1, MXD1, OCIAD2, CMTM3, IGSF11, PRDX2, PPP3CA, COQ8B, MTIF2,
PAGR1, GLP1R, PVALB, TBC1D8B, SLC25A42, CCRL2, IKZF2, GAA, IQSEC3, HTR4, MPST, POU6F1, C17orf67, PHKA1, CKAP2, RAD21L1, RNF214, ABTB2, PRRC2B, ZNG1E, DMRT1, C1QL1, PLXND1, BTN3A2, IGKC,
MAP7, SIRT2, DCHS1, RPS4Y1, ARMC10, RASL11A, KIF3B, SRD5A1, RPUSD1, COBLL1, FKTN, SLC35E3, COMT, SKIC8, ERFE, TANGO6, KDM3B, USF3, CIBAR2, NUP37, MECP2, TTC31, ZNF692, RPL6, ARF4,
EXT1, SLC2A11, CREB3L3, LRGUK, NAMPT, PGF, ANO1, SLC16A5, FGD6, PCSK9, ANGPTL6, IRS2, SYT1, CPEB4, LALBA, GTF2E2, TFPI, CYTIP, HDHD2, SAXO1, MLXIPL, BHLHE41, CCNA1, NAPA, RASGRP1,
MED19, INMT, IFTAP, IARS1, SPRY4, PSMA7, ETV6, PTP4A2, ATG5, MTNR1A, ARHGEF3, NT5C3A, SLC35E1, CSF3R, SLC4A8, KCTD4, ZP3, SPATA1, HSPA8, MAFA, TRMT112, SFMBT2, DPF3, CCDC112, ARMC5,
ADRA2C, RABL2A, STK4, SF3A3, NANP, OPRL1, MDH2, KMT5C, CYP11B1, CCDC138, FANCC, NUBPL, FAM171A1, AMHR2, PRDM15, KAZN, FUNDC2, MAP3K13, UBE2D3, ZNF280B, GVQW3, NSG1, SRSF2, TIMM13, MTRR,
CCDC89, NHSL1, ME1, TUBB2A, CPEB2, CMPK1, RANBP9, BSPRY, SYVN1, TMEM256-PLSCR3, TRIM11, CCDC174, CLTA, CPT2, NHP2, GCH1, TNFRSF21, VWA5A, PDRG1, TRPC4, BAG4, TYW1B, MDGA1, AFF2, LEMD1,
RGS22, KALRN, GSDMB, BMF, PIK3CA, P2RX7, FZD5, ICA1, VPS26A, NIFK, GARNL3, PFN2, TNRC6C, C19orf81, ACTR1B, CHST15
